Gene set: DG(22:5(4Z,7Z,10Z,13Z,16Z)/20:4(8Z,11Z,14Z,17Z)/0:0)
Species: Homo sapiens
Database: Harmonizome dataset HMDB Metabolites of Enzymes
Link: http://www.hmdb.ca/metabolites/HMDB07722
Set type: metabolite
Association: protein-metabolite associations by manual literature curation
Measurement: association by literature curation

Genes (120):
- AGK (acylglycerol kinase)
- AKAP13 (A-kinase anchoring protein 13)
- ARAF (A-Raf proto-oncogene, serine/threonine kinase)
- ARHGAP29 (Rho GTPase activating protein 29)
- ARHGAP45 (Rho GTPase activating protein 45)
- ARHGEF2 (Rho/Rac guanine nucleotide exchange factor 2)
- ARHGEF28 (Rho guanine nucleotide exchange factor 28)
- AWAT1 (acyl-CoA wax alcohol acyltransferase 1)
- AWAT2 (acyl-CoA wax alcohol acyltransferase 2)
- BRAF (B-Raf proto-oncogene, serine/threonine kinase)
- CDC42BPA (CDC42 binding protein kinase alpha)
- CDC42BPB (CDC42 binding protein kinase beta)
- CDC42BPG (CDC42 binding protein kinase gamma)
- CDIPT (CDP-diacylglycerol--inositol 3-phosphatidyltransferase)
- CDS1 (CDP-diacylglycerol synthase 1)
- CDS2 (CDP-diacylglycerol synthase 2)
- CEL (carboxyl ester lipase)
- CHN1 (chimerin 1)
- CHN2 (chimerin 2)
- CHPT1 (choline phosphotransferase 1)
- CIT (citron rho-interacting serine/threonine kinase)
- DAGLA (diacylglycerol lipase alpha)
- DAGLB (diacylglycerol lipase beta)
- DEF8 (differentially expressed in FDCP 8 homolog)
- DGAT1 (diacylglycerol O-acyltransferase 1)
- DGAT2 (diacylglycerol O-acyltransferase 2)
- DGAT2L6 (diacylglycerol O-acyltransferase 2 like 6)
- DGKA (diacylglycerol kinase alpha)
- DGKB (diacylglycerol kinase beta)
- DGKD (diacylglycerol kinase delta)
- DGKE (diacylglycerol kinase epsilon)
- DGKG (diacylglycerol kinase gamma)
- DGKH (diacylglycerol kinase eta)
- DGKI (diacylglycerol kinase iota)
- DGKK (diacylglycerol kinase kappa)
- DGKQ (diacylglycerol kinase theta)
- DGKZ (diacylglycerol kinase zeta)
- GAL3ST1 (galactose-3-O-sulfotransferase 1)
- GMIP (GEM interacting protein)
- KSR1 (kinase suppressor of ras 1)
- KSR2 (kinase suppressor of ras 2)
- LIPC (lipase C, hepatic type)
- LIPE (lipase E, hormone sensitive type)
- LIPF (lipase F, gastric type)
- LIPG (lipase G, endothelial type)
- LPL (lipoprotein lipase)
- MOGAT1 (monoacylglycerol O-acyltransferase 1)
- MOGAT2 (monoacylglycerol O-acyltransferase 2)
- MOGAT3 (monoacylglycerol O-acyltransferase 3)
- MYO9A (myosin IXA)
- MYO9B (myosin IXB)
- PCYT1A (phosphate cytidylyltransferase 1A, choline)
- PDZD8 (PDZ domain containing 8)
- PGS1 (phosphatidylglycerophosphate synthase 1)
- PITPNM1 (phosphatidylinositol transfer protein membrane associated 1)
- PLCB1 (phospholipase C beta 1)
- PLCB2 (phospholipase C beta 2)
- PLCB3 (phospholipase C beta 3)
- PLCB4 (phospholipase C beta 4)
- PLCD1 (phospholipase C delta 1)
- PLCD3 (phospholipase C delta 3)
- PLCD4 (phospholipase C delta 4)
- PLCE1 (phospholipase C epsilon 1)
- PLCG1 (phospholipase C gamma 1)
- PLCG2 (phospholipase C gamma 2)
- PLCH1 (phospholipase C eta 1)
- PLCH2 (phospholipase C eta 2)
- PLCZ1 (phospholipase C zeta 1)
- PLEKHM1 (pleckstrin homology and RUN domain containing M1)
- PLEKHM1P1 (pleckstrin homology and RUN domain containing M1 pseudogene 1)
- PLEKHM3 (pleckstrin homology domain containing M3)
- PLPP1 (phospholipid phosphatase 1)
- PLPP2 (phospholipid phosphatase 2)
- PLPP3 (phospholipid phosphatase 3)
- PNLIP (pancreatic lipase)
- PNLIPRP1 (pancreatic lipase related protein 1)
- PNLIPRP2 (pancreatic lipase related protein 2 (gene/pseudogene))
- PNLIPRP3 (pancreatic lipase related protein 3)
- PNPLA2 (patatin like domain 2, triacylglycerol lipase)
- PNPLA3 (patatin like domain 3, 1-acylglycerol-3-phosphate O-acyltransferase)
- PNPLA4 (patatin like domain 4, phospholipase and triacylglycerol lipase)
- PRKCA (protein kinase C alpha)
- PRKCB (protein kinase C beta)
- PRKCD (protein kinase C delta)
- PRKCE (protein kinase C epsilon)
- PRKCG (protein kinase C gamma)
- PRKCH (protein kinase C eta)
- PRKCI (protein kinase C iota)
- PRKCQ (protein kinase C theta)
- PRKCZ (protein kinase C zeta)
- PRKD1 (protein kinase D1)
- PRKD2 (protein kinase D2)
- PRKD3 (protein kinase D3)
- RACGAP1 (Rac GTPase activating protein 1)
- RAF1 (Raf-1 proto-oncogene, serine/threonine kinase)
- RAPGEF2 (Rap guanine nucleotide exchange factor 2)
- RASGRP1 (RAS guanyl releasing protein 1)
- RASGRP2 (RAS guanyl releasing protein 2)
- RASGRP3 (RAS guanyl releasing protein 3)
- RASGRP4 (RAS guanyl releasing protein 4)
- RASSF1 (Ras association domain family member 1)
- RASSF5 (Ras association domain family member 5)
- ROCK1 (Rho associated coiled-coil containing protein kinase 1)
- ROCK2 (Rho associated coiled-coil containing protein kinase 2)
- SGMS1 (sphingomyelin synthase 1)
- SGMS2 (sphingomyelin synthase 2)
- SNTG1 (syntrophin gamma 1)
- STAC (SH3 and cysteine rich domain)
- STAC2 (SH3 and cysteine rich domain 2)
- STAC3 (SH3 and cysteine rich domain 3)
- TNS2 (tensin 2)
- TRPC3 (transient receptor potential cation channel subfamily C member 3)
- TRPC6 (transient receptor potential cation channel subfamily C member 6)
- TRPC7 (transient receptor potential cation channel subfamily C member 7)
- UNC13A (unc-13 homolog A)
- UNC13B (unc-13 homolog B)
- UNC13C (unc-13 homolog C)
- VAV1 (vav guanine nucleotide exchange factor 1)
- VAV2 (vav guanine nucleotide exchange factor 2)
- VAV3 (vav guanine nucleotide exchange factor 3)
